Organism: Mus musculus
Source: miEAA, miRBase Seed family mature

microRNAs (1):
mmu-miR-7650-5p

microRNA set: AUCCUCU
